negative regulation of RIG-I signaling pathway
Xenopus laevis, Gene Ontology annotations

Any process that stops, prevents, or reduces the frequency, rate or extent of the RIG-I signaling pathway.

Identifier: GO:0039536
Synonyms: negative regulation of DDX58 signaling pathway; negative regulation of retinoic acid inducible gene I signaling pathway; negative regulation of RIG-I signalling pathway
Parent terms: is a negative regulation of cytoplasmic pattern recognition receptor signaling pathway; is a regulation of RIG-I signaling pathway
Regulates: negatively regulates RIG-I signaling pathway
Aspect: biological process
Evidence codes: IEA electronic annotation

Genes annotated directly (1):
- gpatch3.L (G-patch domain containing 3 L homeolog): acts upstream of or within, IEA
